Organism: Homo sapiens
Source: KEA3, PIPs library
Content: binding partners predicted by PIPs

Interacting proteins (28):
- DUSP10 (dual specificity phosphatase 10)
- SSRP1 (structure specific recognition protein 1)
- CDC6 (cell division cycle 6)
- DUSP4 (dual specificity phosphatase 4)
- WASL (WASP like actin nucleation promoting factor)
- RAB5B (RAB5B, member RAS oncogene family)
- HSF1 (heat shock transcription factor 1)
- HDAC2 (histone deacetylase 2)
- HDAC1 (histone deacetylase 1)
- WIPF1 (WAS/WASL interacting protein family member 1)
- MAP2K2 (mitogen-activated protein kinase kinase 2)
- PDGFRB (platelet derived growth factor receptor beta)
- STAT5A (signal transducer and activator of transcription 5A)
- RAB5A (RAB5A, member RAS oncogene family)
- RPS6KA3 (ribosomal protein S6 kinase A3)
- CSNK2B (casein kinase 2 beta)
- JUN (Jun proto-oncogene, AP-1 transcription factor subunit)
- RAF1 (Raf-1 proto-oncogene, serine/threonine kinase)
- EFNB3 (ephrin B3)
- NR4A2 (nuclear receptor subfamily 4 group A member 2)
- CDC25A (cell division cycle 25A)
- CDC25C (cell division cycle 25C)
- WAS (WASP actin nucleation promoting factor)
- MKNK1 (MAPK interacting serine/threonine kinase 1)
- DUSP1 (dual specificity phosphatase 1)
- RPS6KA2 (ribosomal protein S6 kinase A2)
- SMAD2 (SMAD family member 2)
- DUSP6 (dual specificity phosphatase 6)

Kinase: MINK1 (misshapen like kinase 1)
